Organism: Homo sapiens
Source: Harmonizome dataset JASPAR Predicted Transcription Factor Targets
Set type: transcription factor
Association: target gene-transcription factor associations predicted using known transcription factor binding site motifs
Measurement: association by computational motif search

Genes (12):
ATP6V0A2, BCORL1, CCL28, DSCAM, LCP2, NOCT, POU3F1, PRSS35, SPTLC1, TBKBP1, TSHZ3, VAMP7

Gene list: TFCP2L1
transcription factor CP2-like 1.  (NCBI Entrez Gene Database, 29842)
Link: http://www.ncbi.nlm.nih.gov/gene/29842
